Organism: Mus musculus
Source: Mouse Genome Informatics, Mammalian Phenotype annotations of single-gene genotypes

Genes whose perturbation gives this phenotype (3):
- Entpd5 (ectonucleoside triphosphate diphosphohydrolase 5): Entpd5<tm1Rre>/Entpd5<tm1Rre> PMID:19176496
- Rassf1 (Ras association (RalGDS/AF-6) domain family member 1): Rassf1<tm1Gpp>/Rassf1<tm1Gpp> PMID:26980762
- Sav1 (salvador family WW domain containing 1): Sav1<tm1.1Gpp>/Sav1<+> PMID:26980762

Further genes annotated to more specific terms (1):
Ift88

Phenotype: abnormal oval cell morphology
any structural anomaly of adult liver-specific stem cells; a blast-like cell capable of self renewal and multipotent differentiation, the oval cell is capable of differentiating into mature hepatocytes or cholangiocytes
Identifier: MP:0010040
Synonyms: abnormal adult liver progenitor cell morphology; abnormal hepatic oval cell morphology; abnormal hepatic oval stem cell morphology; abnormal LPC morphology
Parent terms: is a abnormal hepatobiliary system morphology
Child terms with annotated genes: absent oval cells (1)
